Disease: Diamond-Blackfan anemia 6
Species: Xenopus laevis
Database: Alliance of Genome Resources disease annotations
Description: A Diamond-Blackfan anemia that has material basis in heterozygous mutation in the RPL5 gene on chromosome 1p22.1.
Identifier: DOID:0111879
Synonyms: Aase Smith Syndrome 2; Aase-Smith syndrome II; anemia and triphalangeal thumbs; congenital anemia and triphalangeal thumbs; DBA6; hypoplastic anemia-triphalangeal thumbs, Aase-Smith type
Parent terms: is a autosomal dominant disease; is a Diamond-Blackfan anemia
Evidence codes: IEA electronic annotation

Associated genes (2):
- rpl5.S (ribosomal protein L5 S homeolog): implicated via orthology, IEA based on RPL5 (Hsa)
- rpl5.L (ribosomal protein L5 L homeolog): implicated via orthology, IEA based on RPL5 (Hsa)
